Gene set: U118
Species: Homo sapiens
Database: Enrichr library NCI-60 Cancer Cell Lines
Set type: genes highly expressed in a cancer cell line relative to other lines
Resource: http://biogps.org/downloads/

Genes (144):
- ABCB11 (ATP binding cassette subfamily B member 11)
- ACO1 (aconitase 1)
- ADGRE1 (adhesion G protein-coupled receptor E1)
- ADGRL3 (adhesion G protein-coupled receptor L3)
- AJAP1 (adherens junctions associated protein 1)
- AP2S1 (adaptor related protein complex 2 subunit sigma 1)
- APH1B (aph-1B gamma-secretase subunit)
- APOL3 (apolipoprotein L3)
- ARL2 (ARF like GTPase 2)
- ARL6IP5 (ARF like GTPase 6 interacting protein 5)
- ATP6V0D1 (ATPase H+ transporting V0 subunit d1)
- BAD (BCL2 associated agonist of cell death)
- BBS9 (Bardet-Biedl syndrome 9)
- BMAL1 (basic helix-loop-helix ARNT like 1)
- BNIP3L (BCL2 interacting protein 3 like)
- BRD3OS (BRD3 opposite strand)
- C11orf68 (chromosome 11 open reading frame 68)
- CA5B (carbonic anhydrase 5B)
- CACNB4 (calcium voltage-gated channel auxiliary subunit beta 4)
- CALHM2 (calcium homeostasis modulator family member 2)
- CARS2 (cysteinyl-tRNA synthetase 2, mitochondrial)
- CCDC85B (coiled-coil domain containing 85B)
- CDH10 (cadherin 10)
- CENPB (centromere protein B)
- CLGN (calmegin)
- CMKLR1 (chemerin chemokine-like receptor 1)
- COLEC12 (collectin subfamily member 12)
- COPZ2 (coat protein complex I subunit zeta 2)
- CPZ (carboxypeptidase Z)
- CRAT (carnitine O-acetyltransferase)
- CTSA (cathepsin A)
- CTSB (cathepsin B)
- CTSD (cathepsin D)
- DAP (death associated protein)
- DCN (decorin)
- DCTN2 (dynactin subunit 2)
- DENND1A (DENN domain containing 1A)
- DMPK (DM1 protein kinase)
- DNAL4 (dynein axonemal light chain 4)
- DYNC1LI2 (dynein cytoplasmic 1 light intermediate chain 2)
- EDNRA (endothelin receptor type A)
- EML1 (EMAP like 1)
- EPOR (erythropoietin receptor)
- ERMAP (erythroblast membrane associated protein (Scianna blood group))
- EVC (EvC ciliary complex subunit 1)
- FABP3 (fatty acid binding protein 3)
- FASTK (Fas activated serine/threonine kinase)
- FLOT1 (flotillin 1)
- FLT3LG (fms related receptor tyrosine kinase 3 ligand)
- FOXF2 (forkhead box F2)
- FST (follistatin)
- GABRB1 (gamma-aminobutyric acid type A receptor subunit beta1)
- GLTP (glycolipid transfer protein)
- GPX4 (glutathione peroxidase 4)
- GSTM1 (glutathione S-transferase mu 1)
- GSTM2 (glutathione S-transferase mu 2)
- HFE (homeostatic iron regulator)
- HGF (hepatocyte growth factor)
- HOMER3 (homer scaffold protein 3)
- HRH1 (histamine receptor H1)
- HTRA1 (HtrA serine peptidase 1)
- IDS (iduronate 2-sulfatase)
- IFFO1 (intermediate filament family orphan 1)
- IGFBP1 (insulin like growth factor binding protein 1)
- IL17RC (interleukin 17 receptor C)
- IL1RN (interleukin 1 receptor antagonist)
- ITGBL1 (integrin subunit beta like 1)
- KLHL35 (kelch like family member 35)
- LOXL1 (lysyl oxidase like 1)
- LPAR1 (lysophosphatidic acid receptor 1)
- LRP1 (LDL receptor related protein 1)
- LSS (lanosterol synthase)
- LTBP1 (latent transforming growth factor beta binding protein 1)
- LUM (lumican)
- MAN1C1 (mannosidase alpha class 1C member 1)
- MAPKAPK3 (MAPK activated protein kinase 3)
- MED16 (mediator complex subunit 16)
- MEF2A (myocyte enhancer factor 2A)
- MMP2 (matrix metallopeptidase 2)
- MSRA (methionine sulfoxide reductase A)
- MT1X (metallothionein 1X)
- MVK (mevalonate kinase)
- MVP (major vault protein)
- MYL3 (myosin light chain 3)
- NALF1 (NALCN channel auxiliary factor 1)
- NAPA (NSF attachment protein alpha)
- NCDN (neurochondrin)
- NEK11 (NIMA related kinase 11)
- NFIC (nuclear factor I C)
- NSMAF (neutral sphingomyelinase activation associated factor)
- NT5E (5'-nucleotidase ecto)
- NUDT18 (nudix hydrolase 18)
- OAZ1 (ornithine decarboxylase antizyme 1)
- PCDH7 (protocadherin 7)
- PCOLCE2 (procollagen C-endopeptidase enhancer 2)
- PHEX (phosphate regulating endopeptidase X-linked)
- PI4K2A (phosphatidylinositol 4-kinase type 2 alpha)
- PIP5K1C (phosphatidylinositol-4-phosphate 5-kinase type 1 gamma)
- PKIG (cAMP-dependent protein kinase inhibitor gamma)
- PLA2G4A (phospholipase A2 group IVA)
- PLAUR (plasminogen activator, urokinase receptor)
- PLEKHF1 (pleckstrin homology and FYVE domain containing 1)
- PLEKHM1 (pleckstrin homology and RUN domain containing M1)
- PLPPR4 (phospholipid phosphatase related 4)
- RAB11FIP5 (RAB11 family interacting protein 5)
- RAB27B (RAB27B, member RAS oncogene family)
- RAB31 (RAB31, member RAS oncogene family)
- RAB36 (RAB36, member RAS oncogene family)
- RABEP2 (rabaptin, RAB GTPase binding effector protein 2)
- RARG (retinoic acid receptor gamma)
- RBPJ (recombination signal binding protein for immunoglobulin kappa J region)
- RGS3 (regulator of G protein signaling 3)
- RHBDF1 (rhomboid 5 homolog 1)
- RNH1 (ribonuclease/angiogenin inhibitor 1)
- RORB (RAR related orphan receptor B)
- RPL13P5 (ribosomal protein L13 pseudogene 5)
- SECTM1 (secreted and transmembrane 1)
- SERPINE2 (serpin family E member 2)
- SFRP1 (secreted frizzled related protein 1)
- SGSH (N-sulfoglucosamine sulfohydrolase)
- SHISAL1 (shisa like 1)
- SLC11A1 (solute carrier family 11 member 1)
- SLC14A1 (solute carrier family 14 member 1 (Kidd blood group))
- SOBP (sine oculis binding protein homolog)
- SPHK2 (sphingosine kinase 2)
- SRR (serine racemase)
- STX4 (syntaxin 4)
- TBC1D17 (TBC1 domain family member 17)
- TBXA2R (thromboxane A2 receptor)
- TECPR2 (tectonin beta-propeller repeat containing 2)
- THRA (thyroid hormone receptor alpha)
- TMEM158 (transmembrane protein 158)
- TMEM53 (transmembrane protein 53)
- TNFRSF11B (TNF receptor superfamily member 11b)
- TWF2 (twinfilin actin binding protein 2)
- UBC (ubiquitin C)
- UBXN6 (UBX domain protein 6)
- UST (uronyl 2-sulfotransferase)
- VEGFB (vascular endothelial growth factor B)
- WASHC3 (WASH complex subunit 3)
- WDTC1 (WD and tetratricopeptide repeats 1)
- XYLT1 (xylosyltransferase 1)
- ZFTRAF1 (zinc finger TRAF-type and ring finger containing 1)
- ZNF654 (zinc finger protein 654)
